Organism: Homo sapiens
Source: Harmonizome dataset GeneRIF Biological Term Annotations
Set type: biological term
Association: gene-biological term associations from literature-supported statements describing functions of genes
Measurement: association by literature curation

Genes (518):
TFF2, IL1A, IGHE, FCGR2A, P2RY12, SELP, NTF3, FTL, TLR8, CXCR2, TIMD4, CCL5, UBE3C, INPP4A, EFNA1, PON1, CD44, CXCR3, TGFBR3, MS4A2, TNFRSF10B, FLT3LG, PLD2, CAT, LGALS3,
PPARG, PDE4D, SERBP1, HMOX1, HEXB, ELANE, RGS4, STAT3, IL1RN, PPP1R12B, MIR19A, ABL1, IL20, TBXA2R, CFL1, BATF, S100A8, BDNF, IGFBP3, PRKCA, SOCS5, TNF, OSM, UNC119, PDCD4,
XIAP, BCL2, IL3, SOCS1, CTNNA1, MUC5AC, HLA-DRB1, FOXA3, FMR1, LAMC2, ATG5, SLPI, GHRL, PARK7, RYR2, CALCA, SLC11A1, IDO1, IL17F, NGF, XDH, CASP10, CD274, CA10, F13A1,
COL26A1, HTR4, SCGB3A2, MYH11, TIMP1, KLK3, IL22, HDAC2, KIFC1, COL1A1, C3, TNFRSF13B, DPP10, TLR1, IL25, IL4R, TRPV1, NFKBIA, PLAU, CCL7, LEPQTL1, SPTBN2, TLR10, TLR6, IL16,
CTNNA3, NOS3, CCN2, IL27, MMP25, TIPE2, CACNG6, KIR2DL4, STAT2, HTR3A, SOD2, IL1B, UGT1A6, CCR2, S100A9, MMP9, MAPK3, RAD50, CDH1, IL1R2, SERPINA1, STAT4, TPSAB1, C4A, CCR3,
MIR146A, PTGER3, CD38, HLA-DQA2, GLRX, CCL3, TLR7, LEP, TAGLN, CCL15, CTLA4, PROC, JAK1, CCL24, CNKSR3, HLA-DQA1, C3AR1, NLRP3, MTHFR, HPGDS, RETNLB, APOA1, NTF4, PLA2G10, LGALS9,
LRP1, CCL28, SFTPC, LGALS7, CSF3, LRRC32, TXN, TNFSF13B, ATPAF1, HSP90B1, NKX2-1, TGFB1, CRTAM, FPR2, TRG, NEIL1, ADCYAP1R1, BAX, CCL18, PHF11, BCL2L1, WDR36, RNASE2, MAPK1, ABCA1,
ANGPT1, HLA-DRB2, LAMB3, TREM1, KDR, MAP3K1, NPS, TNC, CHRM2, GC, IFNL1, KIT, EPHX1, TNFSF4, IFNG, KCNIP4, SPINK5, BST2, BDKRB1, PLA2G2A, IL12A, PDE11A, IL33, IRAK4, SOD1,
TJP1, APOE, CTNNB1, MMP12, IL15, ZNF432, PTGDR, HMGB1, FOXP3, DUSP1, PAFAH1B1, TNFSF10, SERPINB3, IL13RA1, RNASE3, ADORA2A, HHIP, RGS7BP, PKDCC, GRK5, IL5RA, SMAD2, GSTO2, LEPR, FCER2,
RIOX2, TPT1, LTB4R, IRAK3, ADM, HAVCR1, HLA-DPA1, VEGFA, LTB4R2, MCAM, TAC1, CLU, FCRL3, CXCR4, CYP2C19, C5, RASGRP4, ACVR1, CHRM1, CASP3, MIR192, PLA2G4A, SLC26A4, CAMP, IL21,
ADRB2, POSTN, EGF, INHBA, ORMDL3, EGR1, RAMP1, PDCD1LG2, HIF1A, PLAUR, IL9, IL33R, CRP, IGES, CXCL8, CCL3L1, CD69, ANXA2, ACSL3, ADIPOQ, PTGER4, ITK, FLG, CYSLTR2, IL13,
CCR4, PTPN6, NAT1, TGM2, SERPINE2, VDR, IL1R1, MMP7, NR3C2, FBLN1, PROS1, PTGS1, CASP8, IL10, ITGB3, HRH4, CD14, LY86, CYP2J2, TAC3, TBX21, PEBP1, RIPK2, RORA, COL1A2,
ACE, SEMA7A, LTC4S, CD53, CCL1, NAGA, NPSR1, ADH1B, ADAM8, HLA-DPB1, CEBPB, ITGA4, HLX, C5AR1, MMP2, BST1, CMA1, CFTR, PTGS2, PTPRD, SERPINE1, ADA, ARG1, CD4, ANGPT2,
CD27, TNFRSF14, ENPP3, F3, IL17RA, PCDH1, CX3CR1, RETN, CXCL12, ICOS, CHML, CLCA1, CHIT1, IL17A, CAV1, ETS1, CHI3L1, FASLG, CYBA, ICAM1, COL6A5, CREB1, CHRM3, CCR5, NPPA,
MBL2, SFTPA1, CCL22, MYLK, EDN1, DENND1B, CYP1A1, SELE, TNFRSF4, TGFBR1, TAC4, LGALS1, CTTN, GSDMB, TGFB2, SFTPD, XRCC1, NAT2, FN1, CCL11, CCL17, SLURP1, TLR2, MIR155, MYD88,
CHIA, IKZF3, CCR1, PTEN, IL6R, KITLG, LAMA3, SPRR2B, ALOX5AP, SLC26A9, GATA3, LTA4H, STK10, CHRNA3, IL18R1, CD40, MPO, CDHR3, ACKR1, GLCCI1, INSIG2, CXCL10, NQO1, CXCR1, BMPR2,
ACAA1, IL2, IRF4, GCLC, IL7, HNMT, CRHR2, AGER, TLR9, HSPD1, ENPP2, RHOA, MYB, FGF2, SCGB1A1, IL18RAP, PARP1, NR3C1, SIGLEC8, PGAP3, KCNMB1, PTPRE, CCL2, OPN3, MRC1,
CYP3A4, CYP1B1, DTD1, GSTP1, SLC6A7, CCND1, NOS1, DCBLD2, FYN, ARG2, RBP4, AHR, NPY, EGFR, SEMA4A, DAP3, ADH5, IL6, STAT6, LTF, INHA, LTA, F2RL1, KIF3A, MUC7,
GSTT1, PECAM1, SSH1, IL12B, BMPR1B, FSIP1, UTS2, S1PR1, SERPINB4, CHRNA5, PSORS1C1, IL2RA, IL5, IL4, NOX4, PMCH, MMP1, IL18, ITGB1, IRF1, HLA-DQB1, ALOX15, PTGDR2, GSTM1, GSTA1,
NOD1, GSDMA, DEFB1, CSF1R, P2RX7, CD28, FADS2, MPL, CRLF2, SLC30A4, CCL26, SPP1, CYSLTR1, XCL1, MIF, TBXT, HLA-G, ALOX5, SPRY2, CD86, TLR5, TSLP, LYRM9, ADAM33, IL19,
RGS5, AREG, NOS2, ITLN1, NFE2L2, ATP2A2, CHRNA7, CFH, IL17RB, VCAM1, SLC6A4, IFNA1, SDC4, HAVCR2, TRPV2, FCER1A, TLR4, EDNRB

Set: asthma
A chronic respiratory disease manifested as difficulty breathing due to the narrowing of bronchial passageways.. Tendency of the smooth muscle of the tracheobronchial tree to contract more intensely in response to a given stimulus than it does in the response seen in normal individuals. This condition is present in virtually all symptomatic patients with asthma. The most prominent manifestation of this smooth muscle contraction is a decrease in airway caliber that can be readily measured in the pulmonary function laboratory.|A form of bronchial disorder with three distinct components: airway hyper-responsiveness (RESPIRATORY HYPERSENSITIVITY), airway INFLAMMATION, and intermittent AIRWAY OBSTRUCTION. It is characterized by spasmodic contraction of airway smooth muscle, WHEEZING, and dyspnea (DYSPNEA, PAROXYSMAL).|A bronchial disease that is characterized by chronic inflammation and narrowing of the airways, which is caused by a combination of environmental and genetic factors resulting in recurring periods of wheezing (a whistling sound while breathing), chest tightness, shortness of breath, mucus production and coughing. The symptoms appear due to a variety of triggers such as allergens, irritants, respiratory infections, weather changes, excercise, stress, reflux disease, medications, foods and emotional anxiety. (Experimental Factor Ontology, EFO_0000270)
